LINC02090
Homo sapiens, Enrichr library lncHUB lncRNA Co-Expression

Set type: genes whose expression correlates most with the named gene across public RNA-seq samples
Resource: https://amp.pharm.mssm.edu/lnchub/

Genes (100):
- LSM6 (LSM6 homolog, U6 small nuclear RNA and mRNA degradation associated)
- CD48 (CD48 molecule)
- JAK3 (Janus kinase 3)
- SP140 (SP140 nuclear body protein)
- LIMD2 (LIM domain containing 2)
- EBI3 (Epstein-Barr virus induced 3)
- CLECL1 (C-type lectin like 1)
- IRF4 (interferon regulatory factor 4)
- TNFRSF13C (TNF receptor superfamily member 13C)
- IRF8 (interferon regulatory factor 8)
- AICDA (activation induced cytidine deaminase)
- IFNG (interferon gamma)
- P2RX5 (purinergic receptor P2X 5)
- LTA (lymphotoxin alpha)
- IL21R (interleukin 21 receptor)
- RHOH (ras homolog family member H)
- POU2F2 (POU class 2 homeobox 2)
- ARHGAP30 (Rho GTPase activating protein 30)
- BLK (BLK proto-oncogene, Src family tyrosine kinase)
- PLA2G2D (phospholipase A2 group IID)
- ARHGAP25 (Rho GTPase activating protein 25)
- SPIB (Spi-B transcription factor)
- PTPRCAP (protein tyrosine phosphatase receptor type C associated protein)
- NIBAN3 (niban apoptosis regulator 3)
- RAC2 (Rac family small GTPase 2)
- FCRL5 (Fc receptor like 5)
- CALHM1 (calcium homeostasis modulator 1)
- CD19 (CD19 molecule)
- IL16 (interleukin 16)
- IKZF3 (IKAROS family zinc finger 3)
- KLHL6 (kelch like family member 6)
- CXCL9 (C-X-C motif chemokine ligand 9)
- CD72 (CD72 molecule)
- NCF1 (neutrophil cytosolic factor 1)
- CLEC17A (C-type lectin domain containing 17A)
- LAPTM5 (lysosomal protein transmembrane 5)
- ZNF101 (zinc finger protein 101)
- HCLS1 (hematopoietic cell-specific Lyn substrate 1)
- CXCR5 (C-X-C motif chemokine receptor 5)
- PRDM15 (PR/SET domain 15)
- SLC25A19 (solute carrier family 25 member 19)
- BATF (basic leucine zipper ATF-like transcription factor)
- IL2RA (interleukin 2 receptor subunit alpha)
- CD80 (CD80 molecule)
- CD79A (CD79a molecule)
- ZNF831 (zinc finger protein 831)
- CSK (C-terminal Src kinase)
- CD180 (CD180 molecule)
- POU2AF1 (POU class 2 homeobox associating factor 1)
- ZC3H12D (zinc finger CCCH-type containing 12D)
- SASH3 (SAM and SH3 domain containing 3)
- RGS13 (regulator of G protein signaling 13)
- FCMR (Fc mu receptor)
- IQCF6 (IQ motif containing F6)
- CORO1A (coronin 1A)
- GTSF1L (gametocyte specific factor 1 like)
- TLR10 (toll like receptor 10)
- CD37 (CD37 molecule)
- EHD1 (EH domain containing 1)
- CNR2 (cannabinoid receptor 2)
- GNGT2 (G protein subunit gamma transducin 2)
- WAS (WASP actin nucleation promoting factor)
- FUT7 (fucosyltransferase 7)
- FCRL2 (Fc receptor like 2)
- BCL2A1 (BCL2 related protein A1)
- VAV1 (vav guanine nucleotide exchange factor 1)
- MS4A1 (membrane spanning 4-domains A1)
- MCOLN2 (mucolipin TRP cation channel 2)
- PPP1R16B (protein phosphatase 1 regulatory subunit 16B)
- CD53 (CD53 molecule)
- GZMB (granzyme B)
- DTX1 (deltex E3 ubiquitin ligase 1)
- PAX5 (paired box 5)
- IL10 (interleukin 10)
- PIM2 (Pim-2 proto-oncogene, serine/threonine kinase)
- LPXN (leupaxin)
- KBTBD8 (kelch repeat and BTB domain containing 8)
- SIT1 (signaling threshold regulating transmembrane adaptor 1)
- MAP4K1 (mitogen-activated protein kinase kinase kinase kinase 1)
- TNFRSF13B (TNF receptor superfamily member 13B)
- ZBTB32 (zinc finger and BTB domain containing 32)
- FERMT3 (FERM domain containing kindlin 3)
- WDFY4 (WDFY family member 4)
- TLR9 (toll like receptor 9)
- BLNK (B cell linker)
- SAMD7 (sterile alpha motif domain containing 7)
- BTK (Bruton tyrosine kinase)
- IL10RA (interleukin 10 receptor subunit alpha)
- CD22 (CD22 molecule)
- SHISAL2A (shisa like 2A)
- ASMT (acetylserotonin O-methyltransferase)
- PTPN6 (protein tyrosine phosphatase non-receptor type 6)
- ELL3 (elongation factor for RNA polymerase II 3)
- CARD11 (caspase recruitment domain family member 11)
- IL12RB1 (interleukin 12 receptor subunit beta 1)
- NFKBID (NFKB inhibitor delta)
- FCRL3 (Fc receptor like 3)
- ACOD1 (aconitate decarboxylase 1)
- GRHPR (glyoxylate and hydroxypyruvate reductase)
- SIGLEC10 (sialic acid binding Ig like lectin 10)
